BCL6 (BCL6 transcription repressor)
Homo sapiens, ChEA3 tissue library, heart

Content: genes co-expressed with the factor in samples of this tissue

Co-expressed genes (300):
IL6R, POU6F1, RP11-64B16.2, GPR4, MKNK2, KLHL41, RGMA, DNAH17, SLC43A3, PITPNM2, ETS2, LONRF3, NFIC, CYTH1, FEM1A, CHMP4BP1, NFIL3, HDAC4, STOM, MAP3K14, BCL3, LSMEM1, PCNT, PLA1A, ITPRIP,
SYPL2, BAG3, SLC22A5, YBX3, ABLIM2, MEF2D, MAP3K6, STEAP4, BIRC3, CEACAM19, KCNJ11, PCDHB4, STAT3, NDRG1, COQ8A, UBE2D4, FOSL2, PARVB, HSPBAP1, TDRD10, AQP4, IFNGR1, MOB3C, BATF3, TOB2,
ILRUN, HSPA1A, JPH1, SIRT2, SPARCL1, P2RY2, VSIG2, HSPB8, APOD, PDLIM3, TNS2, SLC25A28, CTB-50L17.14, RNF122, FAM107A, THBD, RORC, ASB12, IL12RB2, MAPT, RP11-644F5.10, DBNDD2, CDC42EP4, SLCO4A1, UBAP1L,
RP5-966M1.6, MCF2L, RUBCN, TMEM233, CD55, DUSP13B, IL15RA, IL3RA, CMBL, KCNA7, MBNL2, CEBPD, FLCN, DNAJA4, ADSS1, HIVEP2, LCN10, RP11-392A14.9, CHRNA10, SPRY1, DGKD, JMJD6, KCNT1, ASB8, KLHL40,
TRIM54, FES, TRIP10, HLA-E, SAMD4A, BCL2L13, RAPGEF3, FUNDC2, ANKRD39, DTX1, PHKA1, SLC8B1, RP5-934G17.6, ALS2CL, ADAMTS4, IRF1, BCL2, SYNPO, RBFOX1, CEBPB, YIPF7, NOD2, XIRP1, CSRNP1, ZBTB16,
DCAF4L1, KLF10, ICOSLG, ABRA, HSPA1B, EGF, RILPL1, BLCAP, TNXB, SOCS3, CBX7, TSPYL6, ADGRG1, NPLOC4, TXNIP, MLXIP, ARRDC2, SBNO2, AC093838.4, GSN, GNRH1, NAMPT, MYH3, RP5-1087E8.2, KCNJ12,
MYPN, PLEKHM1P1, MLXIPL, ZFP36, DENND4B, CBFA2T3, NKAPL, PTGER4, TNNT3, GPR157, CLIP1, STYXL2, PRXL2C, TMEM140, DIPK2B, UCP3, UBE2B, MYOT, EZH1, PDE4A, DAPK2, CPAMD8, CCDC17, ATP1A2, SAR1B,
KIF1C, OSBPL1A, LRRC66, LINGO4, CASQ1, PTPRE, CDH19, NLRC5, C1orf21, DUSP22, ART3, APOL3, SIK2, CRISPLD2, YWHAG, PILRB, DOCK6, TSHZ1, ANKH, PDE4C, NFE2L1, ADRB1, GBP2, FMO3, PLCD4,
OBSCN, MT-CYB, USP6, CRYAB, EDNRB, GIMAP5, PARP9, LCP2, FBXO31, OSGIN1, PLA2G5, PHLDB1, TMEM38A, UBE2QL1, MID1IP1, PYGM, PLA2G4C, TDRD6, PDK4, SCARA5, ST3GAL1, NFATC1, ANKRD23, EGLN1, CKM,
SLC36A2, TRIM69, RARRES1, RGS9BP, SLFN11, ESAM, PALMD, ADPRH, AR, SH3GL1P3, MCL1, FBXW4, SHROOM1, ITGB6, DUSP29, PCDHGC5, BCL7B, S1PR1, TP63, DUSP26, SERPING1, HVCN1, SH2D1B, GFOD1, HSF4,
TM2D3, SCHIP1, GPAT2, PITPNC1, RP11-730A19.5, MYO18A, KIAA0408, PFKFB1, DCN, MYOC, BCL2L2, BTNL9, TAMALIN, DUSP3, KCNQ4, MYLK2, PLIN4, GPX3, ART1, UCN, MYH14, PEBP4, ABCG1, C11orf96, TNNT1,
FAM47E-STBD1, SESN1, CLIC5, PPTC7, NEB, MYBPC1, ITGAX, MYF6, IPO13, TMOD4, SYNPO2, IP6K3, AC145212.2, FOXO4, MLLT6, MPP3, RPL3L, ACSS2, CIMIP2B, DLL1, MYH1, TNNI2, HIVEP3, MYL1, AMPD1
